Transcription factor: TCF7L1 (transcription factor 7 like 1)
Species: Homo sapiens
Database: ChEA3 tissue library, lymphatic
Content: genes co-expressed with the factor in samples of this tissue

Co-expressed genes (300):
CD34 RHOJ FBXL7 CYB5R3 TBX1 ABI3BP TSPAN18 NACAD NGF SLC30A3 ECSCR EHD2 SCNN1B SOX7 RP11-395L14.13 MFAP2 ARHGEF15 CNRIP1 PCGF2 RP11-101E5.7 TBX18 ERG PCDHGB7 PTMS SGIP1
PDLIM1 AC104843.3 TMEM88 YBX3 MYZAP BMP4 FABP5P7 PRRG1 FOXC2 GPRC5B IQCJ-SCHIP1 TULP3 PALMD PALM PLBD2 RAMP2 DMTN TCEAL4 MANSC1 ZNF423 RADIL RAC1 RP11-174O3.1 SORBS3 ARMC10P1
TEAD2 CPNE2 PMP22 GIPC3 SYNPO PRCP A4GALT SPOCK1 COLEC12 WWTR1 TMEM255B CIMAP1D RP13-444K19.1 CAV2 TGFB1I1 GS1-184P14.2 THRA AC009065.1 RP11-599J14.2 HMGA1P1 SNCG EPAS1 ABLIM3 MAPK3 RPSAP73
ZFPM2 MSANTD3-TMEFF1 CFL2 RECK SHB RPL13AP5 AC005251.3 NAP1L1P1 FTH1P15 SUMO1P4 NUDT4 CD9 SOX18 RPL37P6 ATN1 SEPTIN5 MSRB3 RP11-889L3.4 OLFML3 ANXA5 RP11-548K12.10 PSMD12P1 EFNB2 ARAP3 DNAJB4
CTD-2135J3.4 RP11-805F19.4 TCEAL9 BCAR1P2 GJA4 SNRPEP4 MEOX2 RPL6P27 HOXD8 FAXDC2 RHOT1P3 RPS26P6 SORBS2 CD276 RP11-322E11.6 RP11-403B2.10 AC009336.19 FABP5P10 SBDS ARPIN TRIP10 NRARP JCAD DOCK6 HOXD9
RPS24P13 RP1-317E23.6 ATP6V1G3 ITSN1 COX6A1P2 IER3 NR2F2 LEPR TMEM109 PPP1R13L PRKAG2 CLIP3 VN1R110P LAMP3 MITF VKORC1L1 RAB5C CGNL1 NFIX TM4SF1 GPR4 RP11-212D19.4 GSTT2 BCAR1 SH3D19
ADGRA2 DYNLRB1 PCOTH HSP90AB2P LAPTM4A DAB2 ADGRL4 SHISA4 NYAP1 NID1 VAT1 RP3-399J4.2 TCF15 ARHGAP42P3 EMCN RPL36AP55 PPP1R14BP3 SEPTIN10 RP3-507I15.1 RP11-3J10.7 KIF17 SLC6A4 ABBA01000934.1 SIRPA MTUS1
CHCHD4P4 HSPE1P3 SCARA3 COX20P1 HHIP CD99 MRPL50P2 SMAGP TMEM233 LHFPL6 TCEAL3 BCAM HOXD10 APP CCN1 TGFBR2 TIMP2 ANP32AP1 CHMP3 HOXD11 CCL2 ROBO3 VAMP3 NRN1 CKS1BP3
C8orf48 MT-ND4 MPL EDN1 AC023283.1 RP11-137J7.3 EIF3FP1 RP11-760D2.7 RP11-681N23.1 PAM MYLKP1 RP11-1012A1.7 DYNC1I1 CDH13 RP11-241I20.4 LL0XNC01-221F2.2 PCNPP3 YWHAH HMGN1P18 HMGB1P18 MT-ND6 CDK2AP1 EFEMP2 PEAR1 NDRG4
PARVA YWHAE PCDHB7 DNAJC5G PKIG UBE2SP1 PEA15 RPL23AP48 GNAI2 ASAP1 NFE2L1 CACNG6 MXRA7 LOX REXO2 IFT54 ARMCX1 FERMT2 TPPP3 HOXB8 FBLIM1 RIPPLY2 FILIP1L STATH DNAJB5
CRIP2 SMTN CAV1 RUNX1T1 ZFYVE21 TUBB2BP1 FEZ2 PROCR BMERB1 CRTAP SLCO2A1 SNRPFP1 SH3GL1 PCDHB6 NXN TGFA ITGA6 WASF1 SEC63 COX7A1 TMEM51 C1orf198 MFRP PLA2G5 RP11-466H18.1
BCL6B CCDC92 CLDN11 TMOD1 EPB41L2 RRAS RPS24P6 NANOS3 RPL36AP39 CCDC169-SOHLH2 SMIM10 SELP CLU ME3 FKBP7 TJP1 SULF2 RP11-564C24.1 GSTM5 CCNYL1 NEXN AP3S1 INPP1 NRG3 RPL5P29
